Organism: Homo sapiens
Source: Harmonizome dataset GO Biological Process Annotations 2015
Set type: biological process

Genes (29):
ACOT7, ELOVL2, FASN, ELOVL6, MCEE, ACSM2A, ACACB, TECR, DGAT1, ACSL5, ELOVL3, THEM5, ACSL1, ACLY, FAR1, ELOVL4, FAR2, HSD17B4, GCDH, DGAT2, HSD17B12, ELOVL5, ACSL4, MLYCD, SLC25A1,
ACACA, ELOVL1, ELOVL7, ACSL6

Set: fatty-acyl-coa metabolic process
The chemical reactions and pathways involving a fatty-acyl-CoA, any derivative of coenzyme A in which the sulfhydryl group is in thiolester linkage with a fatty-acyl group. (Gene Ontology, GO_0035337)
Link: http://amigo.geneontology.org/amigo/term/GO:0035337
